GO term: metal chelating activity
Species: Rattus norvegicus
Database: Gene Ontology annotations
Description: The formation of bonds from two or more atoms within the same ligand to a metal atom in complexes in which the metal is part of a ring.
Identifier: GO:0046911
Synonyms: metal chelation
Parent terms: is a metal ion binding
Aspect: molecular function
Evidence codes: ISO sequence orthology

Genes annotated directly (1):
- Apoe (apolipoprotein E): enables, ISO
